Spinocerebellar ataxia type 12
Homo sapiens, Orphanet rare diseases and associated genes

Spinocerebellar ataxia type 12 (SCA12) is a very rare subtype of type I autosomal dominant cerebellar ataxia (ADCA type I). It is characterized by the presence of action tremor associated with relatively mild cerebellar ataxia. Associated pyramidal and extrapyramidal signs and dementia have been reported.

Identifier: ORPHA:98762
Parent terms: is a Autosomal dominant cerebellar ataxia type I

Associated genes (1):
- PPP2R2B (protein phosphatase 2 regulatory subunit Bbeta): disease-causing germline mutation(s)
